# L-glutamine biosynthetic process

Organism: Pseudomonas aeruginosa PAO1
Source: Gene Ontology annotations
Aspect: biological process
Evidence codes: IBA biological aspect of ancestor; IEA electronic annotation

The chemical reactions and pathways resulting in the formation of L-glutamine.

Genes annotated directly: involved in, IEA; IBA (8):
glnA PA1566 PA2040 PA3356 PA5508 PA5522 spuB spuI

Identifier: GO:1901704
Synonyms: L-glutamine anabolism; L-glutamine biosynthesis; L-glutamine formation; L-glutamine synthesis
Parent terms: is a L-glutamine metabolic process; is a glutamate family amino acid biosynthetic process
